Organism: Mus musculus (genes given as human orthologs)
Source: Harmonizome dataset WikiPathways Pathways 2014
Set type: pathway

Genes (63):
- H2AC11 (H2A clustered histone 11)
- H2AC12 (H2A clustered histone 12)
- H2AC15 (H2A clustered histone 15)
- H2AC16 (H2A clustered histone 16)
- H2AC17 (H2A clustered histone 17)
- H2AC4 (H2A clustered histone 4)
- H2AC6 (H2A clustered histone 6)
- H2AC7 (H2A clustered histone 7)
- H2AC8 (H2A clustered histone 8)
- H2AX (H2A.X variant histone)
- H2AZ1 (H2A.Z variant histone 1)
- HLA-A (major histocompatibility complex, class I, A)
- HLA-G (major histocompatibility complex, class I, G)
- IFNG (interferon gamma)
- PSMA1 (proteasome 20S subunit alpha 1)
- PSMA2 (proteasome 20S subunit alpha 2)
- PSMA3 (proteasome 20S subunit alpha 3)
- PSMA4 (proteasome 20S subunit alpha 4)
- PSMA5 (proteasome 20S subunit alpha 5)
- PSMA6 (proteasome 20S subunit alpha 6)
- PSMA7 (proteasome 20S subunit alpha 7)
- PSMB1 (proteasome 20S subunit beta 1)
- PSMB10 (proteasome 20S subunit beta 10)
- PSMB2 (proteasome 20S subunit beta 2)
- PSMB3 (proteasome 20S subunit beta 3)
- PSMB4 (proteasome 20S subunit beta 4)
- PSMB5 (proteasome 20S subunit beta 5)
- PSMB6 (proteasome 20S subunit beta 6)
- PSMB7 (proteasome 20S subunit beta 7)
- PSMB8 (proteasome 20S subunit beta 8)
- PSMB9 (proteasome 20S subunit beta 9)
- PSMC1 (proteasome 26S subunit, ATPase 1)
- PSMC2 (proteasome 26S subunit, ATPase 2)
- PSMC3 (proteasome 26S subunit, ATPase 3)
- PSMC4 (proteasome 26S subunit, ATPase 4)
- PSMC5 (proteasome 26S subunit, ATPase 5)
- PSMC6 (proteasome 26S subunit, ATPase 6)
- PSMD1 (proteasome 26S subunit, non-ATPase 1)
- PSMD10 (proteasome 26S subunit, non-ATPase 10)
- PSMD11 (proteasome 26S subunit, non-ATPase 11)
- PSMD12 (proteasome 26S subunit, non-ATPase 12)
- PSMD13 (proteasome 26S subunit, non-ATPase 13)
- PSMD2 (proteasome 26S subunit ubiquitin receptor, non-ATPase 2)
- PSMD3 (proteasome 26S subunit, non-ATPase 3)
- PSMD4 (proteasome 26S subunit ubiquitin receptor, non-ATPase 4)
- PSMD5 (proteasome 26S subunit, non-ATPase 5)
- PSMD6 (proteasome 26S subunit, non-ATPase 6)
- PSMD7 (proteasome 26S subunit, non-ATPase 7)
- PSMD8 (proteasome 26S subunit, non-ATPase 8)
- PSMD9 (proteasome 26S subunit, non-ATPase 9)
- PSME1 (proteasome activator subunit 1)
- PSME2 (proteasome activator subunit 2)
- PSME3 (proteasome activator subunit 3)
- RPN1 (ribophorin I)
- RPN2 (ribophorin II)
- UBA1 (ubiquitin like modifier activating enzyme 1)
- UBA7 (ubiquitin like modifier activating enzyme 7)
- UBC (ubiquitin C)
- UBE2B (ubiquitin conjugating enzyme E2 B)
- UBE2D1 (ubiquitin conjugating enzyme E2 D1)
- UBE2D2 (ubiquitin conjugating enzyme E2 D2)
- UCHL1 (ubiquitin C-terminal hydrolase L1)
- UCHL3 (ubiquitin C-terminal hydrolase L3)

Gene set: Proteasome Degradation(Mus musculus)
Link: http://www.wikipathways.org/instance/WP519_r71732
